Organism: Danio rerio
Source: FishEnrichr library GO Molecular Function 2018
Set type: genes annotated to a Gene Ontology molecular function

Genes (19):
hat1, kansl1a, kansl1b, kansl1l, kansl2, kansl3, kat5a, kat5b, kat6a, kat6b, kat7a, kat7b, kat8, mcrs1, naa40, naa50, naa60, phf20a, phf20b

Gene set: H4 histone acetyltransferase activity (GO:0010485)
